Organism: Homo sapiens
Source: ChEA3 tissue library, muscle
Content: genes co-expressed with the factor in samples of this tissue

Co-expressed genes (300):
MRPS26, SAT2, PGAP2, FAU, VPS28, ATP5MC2, TRAPPC6A, LSM2, QARS, TMEM9, CHMP2A, LAGE3, GPANK1, MRPL45, GALT, NDUFAF3, GCHFR, SYNGR1, LCMT1, COX4I1, RANGRF, C1orf35, PHPT1, NUDT17, NAXE,
AKR7A2, NDUFA11, ATP5MG, NPRL2, SNU13, SVBP, TXN2, MRPL43, EIF1B, CCNB1IP1, RNF5, NIT1, COX14, CUTA, TIMM17B, MRPL21, IFI27L1, MRPL10, DNPEP, FAM162A, DNPH1, TMEM42, COA3, RPS25, PNKD,
B4GAT1, ANAPC11, TMEM101, HMGN3, UQCRH, SUPT4H1, PAGR1, EFNA1, RPL30, LRSAM1, MRPS34, BCAT2, ELOB, HIGD2A, NDUFA13, NFKBIL1, SNRPC, TMEM223, PSMB6, MIF4GD, POLR2I, TMEM14C, UQCC2, COX6B1, NDUFB8,
ATP5PO, TMEM205, AMZ2P1, ACTMAP, NUDT2, MVB12A, TMEM14B, NME3, TCEA2, ATRAID, RPLP2, JMJD7, LAMTOR4, CUEDC2, AMHR2, TMEM147, TOMM6, NAA38, WDR83OS, RPL10, KLHDC9, ATP5MJ, PCBD1, METTL26, SCAND1,
RABL6, RPS16, TRAPPC2L, PRDX2, BAIAP3, TMEM186, PET100, FBXL15, GNG5, BANF1, MPND, RPL29, RPP21, RPL8, PPOX, HINT1, BACC1, ATP5PF, NDUFA6, SHC2, RGL2, HDHD5, MRM2, SF3B5, THYN1,
PRDX5, SDHAF3, ZFTRAF1, TAB1, NDUFC2, FRS3, RFXANK, CHCHD1, ROMO1, GALM, CDC34, HINT2, C10orf95, TMEM74B, PPCS, LAMTOR5, DTNBP1, COX8A, MLST8, SLC35B1, PFDN1, CAMTA1, DRAM2, TMEM141, KMT5C,
FAHD2B, UBXN1, ATP5IF1, SCRN2, MAD2L2, ADAMTS13, C19orf53, ELP6, SDR39U1, ROGDI, ALKBH4, CA11, BAP1, BTF3, MRPL28, MRFAP1L1, KLC4, PEX39, POLR2F, METTL5, RPL19, PPP1R26, VPS25, ATP6V1G1, PATZ1,
POLR1D, RNF7, DMAC2, RADIL, SPAG8, GSTK1, HSDL1, USP21, B4GALT3, HDHD3, GABARAPL2, FUNDC1, ELP5, OTUB1, ATP5F1E, SPSB3, ALKBH7, GARIN5A, NDUFS5, AAAS, EXOSC5, RAB40C, SAMD1, GOLGA2P7, ATP5ME,
NDUFB6, PTRHD1, RPS15A, CALM3, SOD1, RPS27, EIF3K, RPL24, CIRBP, RNF44, SELENOH, BLVRA, TUSC2, SELENOK, GET1, RP13-228J13.5, MRPL57, TMEM242, THAP8, TLE6, UROD, DNAJC4, PIN4, SMIM1, NDUFA2,
ABHD14A, RABGGTA, SLC33A2, PIGU, NHP2, MRPL51, KRT10-AS1, TIMM9, PMPCB, NT5M, DDT, ECI1, VARS2, ZFYVE19, CHCHD5, SSC4D, SH2B1, PTPA, ESD, MRPS21, NDUFB4, RPL14, SPATA24, METTL23, TAF6L,
XKR8, MRPL11, PYGO2, SMUG1, AMZ2, NTMT1, DCTN3, RPL15, R3HCC1, RNF208, RPS13, MRPL20, ZNF467, SDHAF1, WASH3P, RPL36, DNAJB2, RPL41, GTF3C5, PSENEN, RPL35, MTCP1, KLHDC8B, RPL7, DGCR6L,
GEMIN7, TMEM256, WASHC1, PEX11B, NTHL1, NT5C, RPL27, SNAP47, BAG6, APOM, BRK1, TBKBP1, NDUFB2, MRPL40, CFDP1, LYSET, UQCRQ, KGD4, COQ8B, METTL25B, CCDC28A, TIMM13, ZNF764, COX6C, MRPL24

Transcription factor: CREB3L4 (cAMP responsive element binding protein 3 like 4)
